Organism: Homo sapiens
Source: HGNC gene groups

Members (14):
- ZCCHC18 (zinc finger CCHC-type containing 18)
- PNMA6F (PNMA family member 6F)
- PNMA2 (PNMA family member 2)
- ZCCHC12 (zinc finger CCHC-type containing 12)
- MOAP1 (modulator of apoptosis 1)
- PNMA6B (PNMA family member 6B (pseudogene))
- PNMA8A (PNMA family member 8A)
- PNMA1 (PNMA family member 1)
- PNMA5 (PNMA family member 5)
- PNMA6E (PNMA family member 6E)
- PNMA6A (PNMA family member 6A)
- PNMA8B (PNMA family member 8B)
- PNMA3 (PNMA family member 3)
- PNMA8C (PNMA family member 8C)

Gene group: Paraneoplastic Ma antigens (PNMA)
The PNMA family of gag-like capsid genes was domesticated from an ancient vertebrate retrotransposon of the Metaviridae clade at least 100 million years ago. References: PMID:16214224, PMID:23704700, PMID:40263616.
Identifier: HGNC group 671
Parent terms: subgroup of Gag like LTR retrotransposon derived genes
